Leydig cell hypoplasia
Drosophila melanogaster, Alliance of Genome Resources disease annotations

A pseudohermaphroditism that has material basis in homozygous or compound heterozygous mutation in the LHCGR gene on chromosome 2p16.3.

Identifier: DOID:0112259
Synonyms: 46,XY Disorder of Sex Development Due To LH Defects; 46,XY disorder of sex development due to LH resistance or LHB deficiency; 46,XY disorder of sex development due to luteinizing hormone resistance or luteinizing hormone beta subunit deficiency; 46,XY DSD due to LH resistance or LHB deficiency; 46,XY DSD due to luteinizing hormone resistance or luteinizing hormone beta subunit deficiency; Leydig Cell Agenesis
Parent terms: is a autosomal recessive disease; is a pseudohermaphroditism; is a 46, XY Disorders of Sex Development
Evidence codes: IEA electronic annotation

Associated genes (1):
- Lgr1 (Leucine-rich repeat-containing G protein-coupled receptor 1): implicated via orthology, IEA based on LHCGR (Hsa)
